Compounds and their targets, Probes & Drugs
Organism: Homo sapiens
Each line gives the genes, then the name.

TXNRD1 (covalent; biochemical pActivity 5.95) -> PD170186
TXNRD1 (covalent; biochemical pActivity 5.95) -> PD170234
TXNRD1 (covalent; biochemical pActivity 5.98) -> PD170218
TXNRD1 (covalent; biochemical pActivity 5.98) -> PD170240
TXNRD1 (covalent; biochemical pActivity 6.0) -> PD170226
TXNRD1 (covalent; biochemical pActivity 6.01) -> PD170210
TXNRD1 (covalent; biochemical pActivity 6.06) -> PD170212
TXNRD1 (covalent; biochemical pActivity 6.06) -> PD170228
TXNRD1 (covalent; biochemical pActivity 6.14) -> PD170214
TXNRD1 (covalent; biochemical pActivity 6.14) -> PD170222
TXNRD1 (covalent; biochemical pActivity 6.2) -> PD170194
TXNRD1 (covalent; biochemical pActivity 6.2) -> PD170204
TXNRD1 (covalent; biochemical pActivity 6.2) -> PD170230
TXNRD1 (covalent; biochemical pActivity 6.2) -> PD170238
TXNRD1 (covalent; biochemical pActivity 6.32) -> PD170208
TXNRD1 (covalent; biochemical pActivity 6.36) -> PD170206
TXNRD1 (covalent; biochemical pActivity 6.36) -> PD170252
TXNRD1 (covalent; biochemical pActivity 6.44) -> PD170198
TXNRD1 (covalent; biochemical pActivity 6.45) -> PD170246
TXNRD1 (covalent; biochemical pActivity 6.47) -> PD170250
TXNRD1 (covalent; biochemical pActivity 6.48) -> PD170196
TXNRD1 (covalent; biochemical pActivity 6.52) -> PD170244
TXNRD1 (covalent; biochemical pActivity 6.57) -> PD170248
TXNRD1 (covalent; biochemical pActivity 6.61) -> PD170202
TXNRD1 (covalent; biochemical pActivity 6.92) -> PD170242
TXNRD1 (inhibitor) -> FOTEMUSTINE
TXNRD1 (inhibitor; biochemical pActivity 5.52); TAS2R14 (agonist; biochemical pActivity 4.99); TAS2R8 (agonist) -> parthenolide
TYK2 (binding agent; biochemical pActivity 8.92) -> TYD-68
TYK2 (biochemical pActivity 5.58); JAK2 (biochemical pActivity 5.55); JAK3 (covalent; biochemical pActivity 7.48) -> PD169589
TYK2 (biochemical pActivity 5.6); JAK3 (covalent; biochemical pActivity 7.62); JAK1 (biochemical pActivity 6.74) -> PD169596
TYK2 (biochemical pActivity 5.96) -> N-(2,6-Dichlorophenyl)isonicotinamide
TYK2 (biochemical pActivity 5.96); JAK2 (biochemical pActivity 5.77) -> PD119239
TYK2 (biochemical pActivity 6.8; cellular pActivity 6.71) -> ABBV-712
TYK2 (biochemical pActivity 7.3); PDE4D (biochemical pActivity 7.21) -> TyK2-IN-2
TYK2 (biochemical pActivity 7.79; cellular pActivity 6.28); JAK2 (biochemical pActivity 7.21; cellular pActivity 5.65) -> TC JL 37
TYK2 (biochemical pActivity 8.84) -> Tyk2-IN-5
TYK2 (cellular pActivity 6.64) -> PD216277
TYK2 (cellular pActivity 7.85) -> PROTAC TYK2 degrader-2
TYK2 (inhibitor) -> voderdeucitinib
TYK2 (inhibitor; biochemical pActivity 10.21); JAK1 (biochemical pActivity 8.11); CYP2C19 (biochemical pActivity 4.85) -> PARENT OF BMS-986202
